Pathway: Mevalonic Aciduria
Species: Homo sapiens
Database: SMPDB, Enrichment Map gene sets
Identifier: SMP0000510

Genes (21):
FDPS FDFT1 ACAT2 GGPS1 CYP51A1 TM7SF2 MSMO1 HSD17B7 IDI1 EBP LIPA NSDHL HMGCR SQLE SC5D DHCR24 MVK LSS PMVK MVD SOAT1
